LINC01874
Homo sapiens, Enrichr library lncHUB lncRNA Co-Expression

Set type: genes whose expression correlates most with the named gene across public RNA-seq samples
Resource: https://amp.pharm.mssm.edu/lnchub/

Genes (100):
- ERICH4 (glutamate rich 4)
- PRODH2 (proline dehydrogenase 2)
- ASB15 (ankyrin repeat and SOCS box containing 15)
- AGMAT (agmatinase (putative))
- HOGA1 (4-hydroxy-2-oxoglutarate aldolase 1)
- SLC16A4 (solute carrier family 16 member 4)
- SLC13A3 (solute carrier family 13 member 3)
- BHMT (betaine--homocysteine S-methyltransferase)
- SLC7A9 (solute carrier family 7 member 9)
- CRYAA (crystallin alpha A)
- AXDND1 (axonemal dynein light chain domain containing 1)
- SLC17A1 (solute carrier family 17 member 1)
- SLC22A13 (solute carrier family 22 member 13)
- EMCN (endomucin)
- NOX4 (NADPH oxidase 4)
- MIOX (myo-inositol oxygenase)
- HIBCH (3-hydroxyisobutyryl-CoA hydrolase)
- NAT8 (N-acetyltransferase 8 (putative))
- FMO1 (flavin containing dimethylaniline monoxygenase 1)
- PTH1R (parathyroid hormone 1 receptor)
- SLC22A12 (solute carrier family 22 member 12)
- GLYATL1 (glycine-N-acyltransferase like 1)
- RBP5 (retinol binding protein 5)
- ABHD14A-ACY1 (ABHD14A-ACY1 readthrough)
- ALDOB (aldolase, fructose-bisphosphate B)
- PDZK1 (PDZ domain containing 1)
- CALB1 (calbindin 1)
- SUCLG1 (succinate-CoA ligase GDP/ADP-forming subunit alpha)
- SLC16A12 (solute carrier family 16 member 12)
- CTXN3 (cortexin 3)
- RAB11FIP3 (RAB11 family interacting protein 3)
- TMEM174 (transmembrane protein 174)
- SLC12A3 (solute carrier family 12 member 3)
- MSRA (methionine sulfoxide reductase A)
- GATM (glycine amidinotransferase)
- SLC22A8 (solute carrier family 22 member 8)
- CLCN5 (Cl-/H+ antiporter 5)
- RNF212B (ring finger protein 212B)
- AGXT2 (alanine--glyoxylate aminotransferase 2)
- BHMT2 (betaine--homocysteine S-methyltransferase 2)
- HAO2 (hydroxyacid oxidase 2)
- SLC6A19 (solute carrier family 6 member 19)
- ACSM2B (acyl-CoA synthetase medium chain family member 2B)
- SLC16A9 (solute carrier family 16 member 9)
- AK4 (adenylate kinase 4)
- TINAG (tubulointerstitial nephritis antigen)
- NPHS1 (NPHS1 adhesion molecule, nephrin)
- ALDH6A1 (aldehyde dehydrogenase 6 family member A1)
- SLC36A2 (solute carrier family 36 member 2)
- SLC5A10 (solute carrier family 5 member 10)
- OVCH2 (ovochymase 2)
- MME (membrane metalloendopeptidase)
- DMGDH (dimethylglycine dehydrogenase)
- KIAA1191 (KIAA1191)
- SLC7A13 (solute carrier family 7 member 13)
- CYP4A11 (cytochrome P450 family 4 subfamily A member 11)
- SHMT1 (serine hydroxymethyltransferase 1)
- SLC34A3 (solute carrier family 34 member 3)
- FAM151A (family with sequence similarity 151 member A)
- UGT2B7 (UDP glucuronosyltransferase family 2 member B7)
- GLYAT (glycine-N-acyltransferase)
- ACY1 (aminoacylase 1)
- PEPD (peptidase D)
- CRYL1 (crystallin lambda 1)
- ENPP6 (ectonucleotide pyrophosphatase/phosphodiesterase 6)
- ACMSD (aminocarboxymuconate semialdehyde decarboxylase)
- GPX3 (glutathione peroxidase 3)
- PCK1 (phosphoenolpyruvate carboxykinase 1)
- WDR72 (WD repeat domain 72)
- GGACT (gamma-glutamylamine cyclotransferase)
- ALDH4A1 (aldehyde dehydrogenase 4 family member A1)
- XPNPEP2 (X-prolyl aminopeptidase 2)
- ACSF2 (acyl-CoA synthetase family member 2)
- TMEM207 (transmembrane protein 207)
- BBOX1 (gamma-butyrobetaine hydroxylase 1)
- SLC22A2 (solute carrier family 22 member 2)
- BDH2 (3-hydroxybutyrate dehydrogenase 2)
- SLC23A1 (solute carrier family 23 member 1)
- SLC5A12 (solute carrier family 5 member 12)
- ACADM (acyl-CoA dehydrogenase medium chain)
- SLC34A1 (solute carrier family 34 member 1)
- KHK (ketohexokinase)
- CMBL (carboxymethylenebutenolidase homolog)
- SLC22A6 (solute carrier family 22 member 6)
- SMIM24 (small integral membrane protein 24)
- PBLD (phenazine biosynthesis like protein domain containing)
- KL (klotho)
- GIPC2 (GIPC PDZ domain containing family member 2)
- BBOF1 (basal body orientation factor 1)
- CUBN (cubilin)
- NPHS2 (NPHS2 stomatin family member, podocin)
- UPP2 (uridine phosphorylase 2)
- PDZK1IP1 (PDZK1 interacting protein 1)
- SLC7A7 (solute carrier family 7 member 7)
- BKGD (beta-keto-L-gulonate decarboxylase)
- LOC102724652 (crystallin alpha A2)
- DHDH (dihydrodiol dehydrogenase)
- ARHGAP24 (Rho GTPase activating protein 24)
- SFXN2 (sideroflexin 2)
- ACOT11 (acyl-CoA thioesterase 11)
